N-acetylglucosamine kinase activity
Bos taurus, Gene Ontology annotations

Catalysis of the reaction: N-acetyl-D-glucosamine + ATP = N-acetyl-D-glucosamine 6-phosphate + ADP + H+.

Identifier: GO:0045127
Parent terms: is a carbohydrate kinase activity
Aspect: molecular function
Evidence codes: IBA biological aspect of ancestor; IEA electronic annotation; ISS sequence or structural similarity

Genes annotated directly (1):
- NAGK (N-acetylglucosamine kinase): enables, IEA; ISS; IBA
